S100A16 (Homo sapiens): relations recorded in MSigDB transcription factor motif sets

S100A16 has its expression controlled by HNF4A; KAT2B; MAZ; MECOM; NKX2-1; PAX4; RREB1; SMAD3; SREBF1; TCF3; TFAP2A; ZEB1.